IKBKG
Homo sapiens, Harmonizome dataset Pathway Commons Protein-Protein Interactions

inhibitor of kappa light polypeptide gene enhancer in B-cells, kinase gamma. This gene encodes the regulatory subunit of the inhibitor of kappaB kinase (IKK) complex, which activates NF-kappaB resulting in activation of genes involved in inflammation, immunity, cell survival, and other pathways. Mutations in this gene result in incontinentia pigmenti, hypohidrotic ectodermal dysplasia, and several other types of immunodeficiencies. Multiple transcript variants encoding different isoforms have been found for this gene. A pseudogene highly similar to this locus is located in an adjacent region of the X chromosome. [provided by RefSeq, Aug 2011] (NCBI Entrez Gene Database, 8517)

Link: http://www.ncbi.nlm.nih.gov/gene/8517
Set type: interacting protein
Association: protein-protein associations from low-throughput or high-throughput protein-protein interaction data
Measurement: association by data aggregation

Genes (886):
AARS1, ABCA1, ABCD1, ABL2, ACACA, ACAP1, ACAP2, ACBD6, ACLY, ACOT8, ACTG1, ACTG2, ACTN1, ACTN2, ACTN3, ACTN4, ADAP2, ADK, AFG3L2, AGO1, AGO2, AGPAT5, AHCY, AHSA1, AIMP1,
AIP, AKT1, ALAD, ALDH18A1, ALDH1L2, ALDH2, ALK, AMMECR1L, ANKMY2, ANXA1, AP1B1, AP2B1, AP3B1, APEH, APRT, ARAF, ARF5, ARF6, ARGLU1, ARHGAP4, ARHGDIA, ARHGEF2, ARHGEF7, ARL6IP4, ARPP19,
ASAP1, ASAP2, ASAP3, ATAD1, ATAD3A, ATAD3C, ATG16L1, ATG7, ATL3, ATM, ATP1A1, ATP1A2, ATP1A3, ATP1A4, ATP2A1, ATP2A2, ATP2A3, ATP2B1, ATP2B2, ATP2B3, ATP2B4, ATP4A, ATP5F1B, ATP5PO, ATP6V1A,
ATP6V1B2, ATP6V1H, ATR, ATRIP, ATXN10, AURKA, AURKB, AVPI1, BABAM2, BAG2, BAG3, BAG6, BCL10, BCL2, BIRC2, BIRC3, BRME1, BTRC, BUB3, BZW2, C19orf12, CACYBP, CAD, CALB1, CALCOCO2,
CALD1, CALM1, CAMK2D, CAND1, CANX, CAP1, CAPN2, CAPZA1, CARD10, CARD11, CARD8, CARD9, CARS1, CASP6, CASP8, CAT, CCAR1, CCDC117, CCHCR1, CCT2, CCT3, CCT5, CCT6A, CCT7, CCT8,
CD40, CDC37, CDC37L1, CDK1, CDK11A, CDK11B, CDK2, CDK4, CDK9, CDKN1A, CEP97, CETN3, CHI3L1, CHORDC1, CHUK, CIAPIN1, CKAP4, CLGN, CLIC1, CLK3, CLTC, CNOT10, CNOT11, CNOT3, CNOT6,
CNOT7, CNTN2, COLGALT1, COPA, COPB1, COPB2, COPE, COPG1, COPG2, COPS3, CORO7, CPNE2, CPSF6, CPT1A, CREBBP, CSDE1, CSE1L, CSNK1A1, CSTF3, CTPS1, CTPS2, CTTN, CUEDC1, CUL1, CUL4A,
CUL4B, CYFIP1, CYFIP2, CYLD, CYRIA, CYRIB, DAP3, DAPK1, DARS1, DBN1, DCAF7, DCTN2, DDB1, DDIT3, DDOST, DDR1, DDX17, DDX19B, DDX3X, DDX5, DHCR24, DHCR7, DHX15, DHX9, DLST,
DNAJA1, DNAJA2, DNAJB1, DNAJB6, DNAJC7, DNAJC8, DNAJC9, DNM1, DNM1L, DNM2, DNM3, DOCK8, DPYSL2, DYNC1H1, DYNC1I2, DYNC1LI1, DYNC1LI2, ECPAS, EEF1A1, EEF1A2, EEF1D, EEF1G, EEF2, EFTUD2, EGFR,
EGLN1, EGLN2, EGLN3, EIF1AX, EIF2AK2, EIF3B, EIF3D, EIF3F, EIF3H, EIF4A1, EIF4A2, EIF4G1, EIF4G3, ELMO2, EPHA4, EPPK1, ERBB2, ERC1, ERGIC3, ERLIN1, ERLIN2, ESYT1, ESYT2, EXOC5, F7,
FADD, FAF2, FAR1, FAS, FASLG, FASN, FBL, FBXW11, FBXW7, FDFT1, FER, FGR, FKBP4, FKBP5, FKBP8, FKBPL, FLII, FLNA, FLT3, FLT4, FRMD8, FYN, GAB2, GADD45G, GADD45GIP1,
GALK1, GARS1, GART, GCC1, GCN1, GEMIN2, GFAP, GFPT1, GFPT2, GINS4, GIT2, GLG1, GLMN, GLO1, GMPS, GNA12, GNA13, GNAI2, GNAI3, GNAL, GNAO1, GNAS, GNAT3, GNGT1, GOLGA3,
GRK2, GRK3, GRK4, GSK3B, GTF2E1, GTF2I, GUCY1A1, GYG2, H1-0, H1-1, H1-6, HADHA, HADHB, HARS1, HAT1, HBZ, HCLS1, HDLBP, HEATR3, HLA-DQA1, HMGB1, HNRNPD, HNRNPH1, HNRNPM, HNRNPR,
HNRNPU, HPCAL1, HPD, HSP90AA1, HSP90AA2P, HSP90AA4P, HSP90AB1, HSP90AB2P, HSP90AB4P, HSP90B1, HSPA1B, HSPA1L, HSPA2, HSPA4, HSPA5, HSPA6, HSPA8, HSPA9, HSPD1, HTT, IARS1, ID1, ID3, IDH1, IDH2,
IDH3A, IFIH1, IGHG1, IGHG3, IKBIP, IKBKB, IKBKE, IL1B, ILK, ILKAP, IMMT, IMPDH2, INO80E, IPO5, IPO7, IPO8, IPO9, IQGAP2, IRAK1, IRAK2, IRAK4, IRS1, ITCH, ITGB2, ITK,
JAK2, JAK3, KANSL2, KARS1, KCMF1, KCTD12, KEAP1, KHNYN, KHSRP, KIF23, KIF5A, KIF5B, KIF5C, KIFBP, KLC1, KPNA2, KPNA3, KPNB1, KRT17, KRT18, KRT8, KTN1, LANCL1, LARS1, LCK,
LCP1, LGALS2, LIMA1, LMAN2, LMCD1, LPCAT1, LPCAT2, LPXN, LRPPRC, LRRC40, LRRC8C, LUC7L2, LY96, LYN, LZIC, LZTR1, M6PR, MAFIP, MALT1, MAP2K3, MAP2K4, MAP2K6, MAP2K7, MAP3K1, MAP3K14,
MAP3K2, MAP3K3, MAP3K7, MAP3K8, MAPK1, MARS1, MASP1, MAVS, MCC, MCCC2, MCM10, MCM2, MCM4, MCM6, MCM7, MCMBP, MED7, MERTK, MIB2, MLLT6, MOGS, MPRIP, MSH2, MTA2, MTIF2,
MUC1, MYC, MYD88, MYH10, MYH9, MYL12A, MYL5, MYL6, MYLK2, MYO1C, MYO1D, MYO1E, MYO1F, MYO5C, MYO6, MZT2A, NAP1L5, NCAPG, NCKAP1L, NCOA2, NCOA3, NCSTN, NDUFS1, NECAB3, NEDD8,
NEK9, NFKB1, NFKB2, NFKBIA, NFKBIB, NFKBIE, NGF, NGFR, NHP2, NIBAN1, NLRC5, NLRP2, NLRX1, NMRAL1, NOD1, NOD2, NOMO1, NONO, NR3C1, NRARP, NRBF2, NRDC, NSF, NSFL1C, NTMT1,
NTRK1, NUCLEOLIN, NUDC, NUDCD3, NUP98, NYNRIN, ODAM, OGDH, OGDHL, OLA1, OPLAH, OSBPL10, OTUB1, OTULINL, PA2G4, PABPC1, PABPC3, PABPC4, PAICS, PARP1, PARP10, PARP14, PCBP1, PCBP2, PCK1,
PDCD2, PDCD6IP, PDCL, PDHA1, PDHB, PDIA6, PDPK1, PFDN5, PFKL, PFKP, PHF7, PHGDH, PIAS4, PIM2, PLAA, PLEKHJ1, PLIN3, PLK1, PLOD1, PLS1, PLS3, PNMA8A, PNPLA2, POLD1, POLR1A,
POLR1B, POLR1D, POLR1E, POLR1G, POLR2B, POLR2D, POLR2E, POLR2H, POLR2L, POLR3A, PPA2, PPFIA1, PPID, PPM1B, PPP1CA, PPP1CB, PPP1CC, PPP2CA, PPP2CB, PPP2R1A, PPP2R1B, PPP2R2A, PPP4C, PPP5C, PPT1,
PRKACA, PRKACB, PRKAG1, PRKCA, PRKCB, PRKCD, PRKCE, PRKCG, PRKCH, PRKCI, PRKCQ, PRKCZ, PRKD3, PRKDC, PRKN, PRMT1, PRMT5, PRPF8, PRR14L, PRR4, PSMA3, PSMB8, PSMC3, PSMC4, PSMC5,
PSMC6, PSMD1, PSMD11, PSMD12, PSMD13, PSMD14, PSMD2, PSMD3, PSMD6, PSMD7, PTGES3, PTK2B, PYCARD, PYGL, QARS, RAB11A, RAB11B, RAB11FIP3, RACGAP1, RACK1, RADX, RAE1, RAF1, RALBP1, RARS1,
RASAL2, RBBP4, RBBP8, RBCK1, RBM34, RBM8A, RBP1, REL, RELA, RELB, RET, RHOA, RIGI, RIPK1, RIPK2, RIPK3, RNF11, RNF135, RNF31, RNF4, RNF7, RNH1, RNPEP, ROR2, ROS1,
RPAP3, RPL11, RPL22, RPL23, RPL30, RPL4, RPL41, RPL6, RPL8, RPLP0, RPLP0P6, RPLP2, RPN1, RPS10, RPS11, RPS12, RPS13, RPS14, RPS15A, RPS16, RPS2, RPS20, RPS27, RPS27A, RPS27L,
RPS3, RPS3A, RPS5, RPS6KA1, RPS6KA2, RPS6KA3, RPS6KA4, RPS6KA6, RPS6KB2, RRM1, RUSC1, SACK1H, SART3, SASH1, SCAMP3, SCCPDH, SCFD2, SCLT1, SCRIB, SCYL1, SDHA, SEC16A, SEC23B, SEC63, SENP2,
SEPTIN9, SERPINB8, SERPINH1, SET, SF3A1, SFXN1, SFXN3, SGK1, SH3BP1, SHARPIN, SHTN1, SKIC8, SKP1, SLC1A5, SLC25A12, SLC25A13, SLC25A24, SLC25A5, SLC25A6, SLC3A2, SLC7A5, SMARCB1, SMC2, SMC4, SMYD3,
SNRNP200, SNW1, SPAG9, SQOR, SQSTM1, SRC, SRPK1, SRPRA, SSX2IP, STAT3, STK25, STUB1, STX11, STXBP2, SUGT1, SUMO1, SUN2, SUPT5H, SURF4, SYNCRIP, SYNE2, SYT1, TAB1, TAB2, TAB3,
TAF7, TANK, TARBP2, TARS1, TARS2, TAX1BP1, TBC1D7, TBCD, TBK1, TCEANC, TCP10L, TCP11, TCP11L1, TEC, TECR, TEDC1, TEK, TFIP11, TICAM1, TIMM50, TIRAP, TLR1, TLR2, TLR3, TLR4,
TLR6, TMA16, TMPO, TNF, TNFAIP3, TNFRSF10A, TNFRSF10B, TNFRSF1A, TNFSF10, TNIP1, TNIP2, TNPO1, TNPO2, TOMM34, TPP1, TPT1, TPX2, TRADD, TRAF1, TRAF2, TRAF3, TRAF3IP2, TRAF6, TRAP1, TRIM21,
TRIM23, TRIM25, TRIM28, TRIM29, TRIM31, TRIM40, TRIM41, TRIM5, TRIOBP, TRIP13, TRPC4AP, TSLP, TTC4, TTC9C, TTYH2, TUBA1A, TUBA1C, TUBA3C, TUBA4B, TUBA8, TUBAL3, TUBB, TUBB1, TUBB3, TUBB4A,
TUBB8, TUBG1, TUFM, TXLNA, TYRO3, UBA1, UBA52, UBA7, UBB, UBC, UBE2D1, UBE2D2, UBE2D3, UBE2N, UBE2V1, UBE3C, UBR4, UBR5, UNC45A, UPF1, UQCRC2, URI1, USO1, USP10, USP15,
USP18, USP19, USP2, USP7, USP9X, UTP20, VAMP3, VARS1, VCP, VDAC2, VIM, VPS35, WASHC5, WDR1, WDR5, WDR77, WDR82, WWP1, XIAP, XPO1, XPO4, XPO5, XPO7, XPOT, XRCC4,
XRCC5, XRCC6, YWHAQ, YWHAZ, ZBP1, ZBTB3, ZC3H12A, ZFAND5, ZMPSTE24, ZWILCH, ZZZ3
